GO term: integrin alphaIIb-beta3 complex
Species: Sus scrofa
Database: Gene Ontology annotations
Description: An integrin complex that comprises one alphaIIb subunit and one beta3 subunit.
Identifier: GO:0070442
Synonyms: alphaIIb-beta3 integrin complex
Parent terms: is a integrin complex
Aspect: cellular component
Evidence codes: IBA biological aspect of ancestor; IEA electronic annotation

Genes annotated directly (2):
- ITGA2B (integrin subunit alpha 2b): part of, IBA; IEA
- ITGB3 (integrin subunit beta 3): part of, IEA
